L-Arginine
Homo sapiens, Harmonizome dataset DrugBank Drug Targets

An L-alpha-amino acid that is the L-isomer of arginine. (Chemical Entities of Biological Interest Ontology, CHEBI_16467)

Link: http://www.drugbank.ca/drugs/DB00125
Set type: drug
Association: protein-drug associations by manual literature curation
Measurement: association by literature curation

Genes (11):
ARG2, ASL, ASS1, NOS2, NOS3, SLC16A10, SLC22A4, SLC22A5, SLC7A1, SLC7A3, SLC7A4
